Agenesis of first permanent molar tooth
Homo sapiens, Human Phenotype Ontology gene annotations

Agenesis of either maxillary first permanent molar or mandibular first permanent molar or both.

Identifier: HP:0011056
Synonyms: Agenesis of six year molar; Failure of development of first permanent molar; Failure of development of six year molar
Parent terms: is a Agenesis of permanent molar

Genes with this phenotype in their diseases (13):
- EDA (ectodysplasin A): Oligodontia (ORPHA:99798, frequent)
- EDARADD (EDAR associated via death domain): Oligodontia (ORPHA:99798, frequent)
- FGFR1 (fibroblast growth factor receptor 1): Oligodontia (ORPHA:99798, frequent)
- GREM2 (gremlin 2, DAN family BMP antagonist): Oligodontia (ORPHA:99798, frequent)
- IRF6 (interferon regulatory factor 6): Oligodontia (ORPHA:99798, frequent)
- KCTD1 (potassium channel tetramerization domain containing 1): dental radicular dysplasia (OMIM:621434, 1/9)
- LRP6 (LDL receptor related protein 6): Oligodontia (ORPHA:99798, frequent)
- MSX1 (msh homeobox 1): Oligodontia (ORPHA:99798, frequent)
- PAX9 (paired box 9): Oligodontia (ORPHA:99798, frequent)
- SUMO1 (small ubiquitin like modifier 1): Oligodontia (ORPHA:99798, frequent)
- TGFA (transforming growth factor alpha): Oligodontia (ORPHA:99798, frequent)
- WNT10A (Wnt family member 10A): Oligodontia (ORPHA:99798, frequent)
- WNT10B (Wnt family member 10B): Oligodontia (ORPHA:99798, frequent)
